Lama glama: curated Gene Ontology annotations
Source: UniProt-GOA
Evidence codes: IPI physical interaction; ISS sequence or structural similarity

copper ion binding (molecular function, GO:0005507)
- IL1A (Interleukin-1 alpha): enables, ISS

identical protein binding (molecular function, GO:0042802)
- J9PBR9 (Nerve growth factor-related domain-containing protein): enables, IPI with UniProtKB:J9PBR9 PMID:22908303

integrin binding (molecular function, GO:0005178)
- IL1B (Interleukin-1 beta): enables, ISS

T-helper 17 cell lineage commitment (biological process, GO:0072540)
- IL6 (Interleukin-6): involved in, ISS

cellular response to heat (biological process, GO:0034605)
- IL1A: involved in, ISS

glucose homeostasis (biological process, GO:0042593)
- IL6: involved in, ISS

hepatocyte proliferation (biological process, GO:0072574)
- IL6: involved in, ISS

interleukin-10-mediated signaling pathway (biological process, GO:0140105)
- IL10 (Interleukin-10): involved in, ISS

interleukin-6-mediated signaling pathway (biological process, GO:0070102)
- IL6: involved in, ISS

liver regeneration (biological process, GO:0097421)
- IL6: involved in, ISS

necroptotic signaling pathway (biological process, GO:0097527)
- TNF (Tumor necrosis factor): involved in, ISS

negative regulation of B cell proliferation (biological process, GO:0030889)
- IL10: involved in, ISS

negative regulation of cytokine production involved in immune response (biological process, GO:0002719)
- IL10: involved in, ISS

negative regulation of inflammatory response (biological process, GO:0050728)
- IL10: involved in, ISS

negative regulation of interleukin-6 production (biological process, GO:0032715)
- IL10: involved in, ISS

negative regulation of membrane protein ectodomain proteolysis (biological process, GO:0051045)
- IL10: involved in, ISS

positive regulation of B cell apoptotic process (biological process, GO:0002904)
- IL10: involved in, ISS

positive regulation of T-helper 1 cell cytokine production (biological process, GO:2000556)
- IL1B: involved in, ISS

positive regulation of apoptotic process (biological process, GO:0043065)
- TNF: involved in, ISS

positive regulation of autophagy (biological process, GO:0010508)
- IFNG (Interferon gamma): involved in, ISS

positive regulation of cytokine production (biological process, GO:0001819)
- IL10: involved in, ISS

positive regulation of inflammatory response (biological process, GO:0050729)
- IL13 (Interleukin-13): involved in, ISS

positive regulation of macroautophagy (biological process, GO:0016239)
- IL4 (Interleukin-4): involved in, ISS

positive regulation of receptor signaling pathway via STAT (biological process, GO:1904894)
- IL6: involved in, ISS

positive regulation of transcription by RNA polymerase II (biological process, GO:0045944)
- IL10: involved in, ISS

positive regulation of type II interferon production (biological process, GO:0032729)
- IL1B: involved in, ISS

regulation of glucagon secretion (biological process, GO:0070092)
- IL6: involved in, ISS

regulation of insulin secretion (biological process, GO:0050796)
- IL6: involved in, ISS

response to activity (biological process, GO:0014823)
- IL6: involved in, ISS

response to copper ion (biological process, GO:0046688)
- IL1A: involved in, ISS

response to glucocorticoid (biological process, GO:0051384)
- IL10: involved in, ISS

response to molecule of bacterial origin (biological process, GO:0002237)
- IL10: involved in, ISS

vascular endothelial growth factor production (biological process, GO:0010573)
- TNF: involved in, ISS
- IL6: involved in, ISS
- IL1B: involved in, ISS

cytoplasm (cellular component, GO:0005737)
- IL1A: located in, ISS

cytosol (cellular component, GO:0005829)
- IL1A: located in, ISS

extracellular region (cellular component, GO:0005576)
- IL6: located in, ISS
- IL12A (Interleukin-12 subunit alpha): located in, ISS
- IFNG: located in, ISS
- IL1B: located in, ISS
- GLYCAM1 (Glycosylation-dependent cell adhesion molecule 1): located in, ISS
- IL1A: located in, ISS
- IL10: located in, ISS

lysosome (cellular component, GO:0005764)
- IL1B: located in, ISS

mitochondrial inner membrane (cellular component, GO:0005743)
- MT-CYB (Cytochrome b): located in, ISS

nucleus (cellular component, GO:0005634)
- IL1A: located in, ISS
